# loss of asymmetry AWC WBPhenotype:0001661

Organism: Caenorhabditis elegans
Source: WormEnrichr library Phenotypes WormBase 2018
Set type: genes associated with a phenotype

Genes (29):
unc-104 sek-1 unc-76 die-1 nsy-4 daf-11 nsy-1 sax-3 tax-4 unc-2 sax-5 unc-33 21ur-15583 inx-19 pct-1 olrn-1 lin-49 tir-1 slo-1 slo-2 unc-43 tax-2 bkip-1 vab-3 egl-2
odr-1 unc-44 unc-36 nsy-7
